# LINC00388

Organism: Homo sapiens
Source: Enrichr library lncHUB lncRNA Co-Expression
Set type: genes whose expression correlates most with the named gene across public RNA-seq samples
Resource: https://amp.pharm.mssm.edu/lnchub/

Genes (100):
ABCC4, ADPRM, ADRB1, ALDH1A3, ARG2, ARHGAP6, ARHGEF26, BBS4, C1orf21, C1QTNF9, C1QTNF9B, CAMKK2, CCNG2, CERS4, CHRNA2, CLGN, COQ7, CREB3L4, DEGS1, DHRS7, ENDOD1, EPHA6, ERGIC1, FAAH, FBXO25,
FECH, FOLH1, FOXA1, GABRG3, GPR12, GREB1, H2AJ, H2BC21, H3C6, HERC3, HLCS, HMG20B, HOXB13, KCTD3, KLK3, MAGEH1, MBOAT2, MCCC2, MESP1, MIA3, MIOS, MPC2, MS4A5, MTARC1, NANS,
NEDD4L, NKX3-1, OR11H2, PCNX4, PIGH, PLA2G12A, PNPLA7, POTEB, POTEB2, POTEB3, POTED, POTEG, POTEH, POTEM, PPP3CA, PRAC2, PRIM2, RABEP2, RDH11, RLN1, RNF41, RWDD2A, SEC22C, SLC45A3, SMCO3,
SMS, SPDEF, SPON2, STEAP1, STEAP2, STK39, TEX15, TIGD6, TMEFF2, TMEM192, TMEM210, TMEM268, TMPRSS2, TRIM36, TRIM68, TRPM4, TRPM8, TTC6, TUBA3D, TUT7, TXNDC16, ZBTB10, ZNF350, ZNF613, ZNF615
